Phenotype: optic cartridge
Species: Drosophila melanogaster
Database: FlyBase phenotype annotations (phenotypic class, or the anatomical structure affected)
Description: Segment (column) of the lamina defined by the distal-proximal (eye to central brain) projections of photoreceptor cells of a single ommatidium.
Identifier: FBbt:00003747
Parent terms: is a synaptic neuropil segment; part of lamina
Child terms with annotated genes: adult lamina marginal glial cell (1)

Genes whose perturbation gives this phenotype (22):
- Alk (Anaplastic lymphoma kinase): Alk<1> (somatic clone) PMID:17350579
- ben (bendless): ben<1> PMID:8182464
- CadN (Cadherin-N): CadN<Δ14> PMID:16864799
- comt (comatose): comt<4> PMID:9728921
- DIP-beta (Dpr-interacting protein beta): DIP-β<1-95> PMID:31300277
- Dscam2 (Down syndrome cell adhesion molecule 2): Dscam2<null-1> PMID:25175881
- EndoB (Endophilin B): EndoB<4> (adult stage, decreased number) PMID:34933093; EndoB<4> (pupal stage) PMID:34933093
- Idh3a (Isocitrate dehydrogenase 3a): Idh3a<1> (somatic clone - tissue specific) PMID:29281828
- jeb (jelly belly): jeb<SH0422> (somatic clone) PMID:17350579
- Lar (Leukocyte-antigen-related-like): Lar<2127> PMID:16864799
- Liprin-alpha (Liprin-alpha): Liprin-α<F> (somatic clone) PMID:16864799; Liprin-α<1> (somatic clone) PMID:16864799; Liprin-α<E> (somatic clone) PMID:16864799; 1 more
- milt (milton): milt<186> PMID:12495622
- Nmnat (Nicotinamide mononucleotide adenylyltransferase): Nmnat<2> (somatic clone) PMID:17132048; Nmnat<1> (somatic clone) PMID:17132048; Nmnat<Δ4790-1> (somatic clone) PMID:17132048; 1 more
- Pect (Phosphoethanolamine cytidylyltransferase): Pect<omb593> (adult stage, progressive, somatic clone, conditional) PMID:30737130
- Rich (RIC1 homolog): Rich<2> (somatic clone) PMID:21835342; Rich<1> (somatic clone) PMID:21835342
- Rrp4 (Rrp4): Rrp4<c00021> PMID:31628467
- ru (roughoid): ru<PLLb> (third instar larval stage) PMID:20957186
- S (Star): S<IIN> (third instar larval stage) PMID:20957186
- sdk (sidekick): sdk<MB05054> PMID:29361567; sdk<MB05054> (somatic clone) PMID:29361567
- shi (shibire): shi<CK2> PMID:11343655
- Syx1A (Syntaxin 1A): Syx1A<3-69> PMID:9728921
- tweek (tweek): tweek<1> (somatic clone) PMID:19640479

Further genes annotated to more specific terms (1):
not
